LINC00526 (Homo sapiens): relations recorded in curated interaction databases

LINC00526 interacts with CCDC57 (IntAct) [PMID 25416956]; KRT31 (IntAct) [PMID 25416956]; NOTCH2NLA (IntAct) [PMID 25416956]; TLE5 (IntAct) [PMID 25416956]; TRIM23 (IntAct) [PMID 25416956]; TRIM27 (IntAct) [PMID 25416956]; USHBP1 (IntAct) [PMID 25416956].